citalopram
Homo sapiens, DSigDB

Evidence: PubChem bioassay activity

Targets (2):
- EHMT2 (euchromatic histone lysine methyltransferase 2): Potency 70.7946 uM
- PTBP1 (polypyrimidine tract binding protein 1)
